Organism: Mus musculus
Source: Gene Ontology annotations
Aspect: cellular component
Evidence codes: IDA direct assay; IEA electronic annotation; ISO sequence orthology; ISS sequence or structural similarity

Genes annotated directly (7):
- Cfhr4 (complement factor H-related 4): located in, ISO
- C4a (complement C4A): is active in, ISS; ISO | located in, ISO
- Gbp5 (guanylate binding protein 5): is active in, IDA PMID:27693356
- C1qa (complement component 1, q subcomponent, alpha polypeptide): is active in, IEA; ISO
- Cfh (complement component factor h): located in, ISO
- Gbp2 (guanylate binding protein 2): is active in, IDA PMID:27693356; ISO
- C4b (complement C4B): is active in, ISS; ISO | located in, ISO

Genes annotated directly: is active in, ISS; ISO (10):
C1qb, C1ra, C1rb, C1s1, C1s2, C3, Cfb, Fcna, Gbp2b, Masp2

Genes annotated directly: is active in, ISS; IEA; ISO (6):
C1qc C2 Fcnb Gzmk Masp1 Mbl2

GO term: symbiont cell surface
The cell surface of a secondary, endosymbiont organism with which the first organism is interacting. The symbiont is defined as the smaller of the organisms involved in a symbiotic interaction.
Identifier: GO:0106139
Synonyms: endosymbiont cell surface
Parent terms: is a other organism part
